Organism: Homo sapiens
Source: DSigDB
Evidence: Therapeutic Target Database

Inhibitor (5):
PTGER3 PTGER4 PTGFR PTGER1 PTGDR

Compound: dinoprost
